KAT7
Homo sapiens, Harmonizome dataset Pathway Commons Protein-Protein Interactions

K(lysine) acetyltransferase 7.  (NCBI Entrez Gene Database, 11143)

Link: http://www.ncbi.nlm.nih.gov/gene/11143
Set type: interacting protein
Association: protein-protein associations from low-throughput or high-throughput protein-protein interaction data
Measurement: association by data aggregation

Genes (57):
H3C2 HOOK2 POLB AR TP53 KCTD13 ING5 ZBTB8A BARD1 PPID DDX11 CAAP1 CBX8 CSNK1E ING4 NINL RGL2 LRIF1 ORC2 ONECUT1 SAT1 KATNBL1 RPS10 CDK11B PLK1
H4C6 ORC1 RERE CDC6 EZH2 HNF4A MEAF6 JUN CALCOCO2 APP VIM CEP126 CDK11A CEP70 WDR33 SEPTIN5 HAP1 CDK2 ZBTB8B ZNF165 CDK1 MCM2 ATN1 RNF2 H2AC20
DYNC1I1 GMNN CDT1 SNAPIN PACSIN1 UBC DVL3
